Transcription factor: ZSCAN12 (zinc finger and SCAN domain containing 12)
Species: Homo sapiens
Database: ChEA3 tissue library, prostate
Content: genes co-expressed with the factor in samples of this tissue

Co-expressed genes (300):
ZNF879, ZNF354C, RCHY1, TIGD6, GUF1, CCDC110, AGGF1, TRAPPC13, ZSCAN23, ZNF300P1, KLHL23, ERCC8, SHLD3, DCAF17, TRIM23, ZNF599, ARHGAP42P5, ATP11B, MCPH1, ARL5A, ICE2, ZNF510, SMIM15, NUDT12, TRMT10A,
ZNF285, TMEM161B, PTCD2, C6orf52, GCFC2, DCUN1D1, SLC35F5, NFXL1, KCTD20, TIGD4, TOB2P1, NUDCD2, ATPSCKMT, ZNF189, CFAP97, SLC9A2, BLOC1S5, ZNF181, FAM114A2, POLK, ROPN1B, RPLP1P6, TTC23L, DTWD2, ZCCHC9,
CDC42SE2, TMED11P, SNX16, YTHDC2, TIGD2, ASTE1, ZNF484, ZNF24, IPO11, IDE, ATR, ZKSCAN4, SLC34A1, RAD17, ZBTB6, NUDT16L2P, NSUN3, CEP63, ABCA11P, TTC33, AC007919.18, RIMOC1, MFSD8, ATE1, SCRN3,
ZCCHC4, MIER3, ZBTB26, RAPGEF6, PTPN4, SLC30A6, ZNF271P, RAD1, CEP70, LRPPRC, RP11-38C17.1, EMB, SMAD5, MFAP3, RPL17P17, EXOSC3, AFP, ZNF603P, PRSS45P, LRRC14B, LAMTOR3, LDAH, BTN1A1, ZNF148, ZKSCAN8P1,
SP4, TEX56P, ZBED8, HBS1L, RPL7P17, GNPDA2, C6orf62, HMGB3P22, TRMO, NLN, URI1, ZCCHC10, METTL14, RP11-252I14.2, IREB2, DCTN4, PTAR1, ZNF229, PUS10, ASB7, MED7, GLYAT, RNF14, ROPN1, SP3,
ARMC8, RBM18, SPATA9, MTERF1, RP11-526D8.11, KIAA1586, NAA35, TMED7, CEP57L1, MRPS30, SRP19, CTC-559E9.6, SERF1A, RP11-668G10.2, IL38, TRIM61, WDR5B, COMMD10, MRS2, ZNF732, RPS20P4, RP11-65E22.2, ZBTB24, MTX3, IMPACT,
ZNF260, RNF13, TMEM170B, G3BP2, CTD-2015H6.2, GUSBP6, UIMC1, RIOK2, KY, USP45, ARB2A, THUMPD3, UTP15, TXNDC15, RPL21P42, PDHA1P1, SRFBP1, ANAPC10, TM4SF19-DYNLT2B, ZNG1E, RP11-669B18.1, CERT1, PPIL3, NME5, OFD1P17,
C3orf49, HMGB3P3, RP11-529H22.1, CTD-2195M15.1, PLAC8L1, TRIML1, HELT, CTXN3, AC015977.5, MTCO3P9, KIAA1143, ERBIN, LTC4S, GMPSP1, SMIM20, NPY6RP, PEX13, HESX1, ZFR, STX19, ZNF602P, ZNF780A, DBR1, C3orf22, RP11-451H23.1,
SPAST, ALMS1P1, SMN2, MRPL1, DNAJC19, SUV39H2, ZNF391, RNF32, PI4K2B, NCBP1, CTC-447K7.1, YAE1, RP5-966M1.7, RP1-130G2.1, RFK, RP11-798K23.5, NKAPL, DNAJB14, FAM170A, RP11-480D4.4, FKTN, RP11-390G14.1, DDTP1, ZSCAN16, DHX29,
GPR160, RPSAP39, AC007679.4, SGTB, DDX52, SEPHS2P1, ZFYVE16, RABL3, IFT70A, SAMTOR, DPPA2P3, LEAP2, POLR2M, LARS1, LARP1P1, MARK3P3, TSLIG2, RP11-478C6.6, GPR150, MATR3, PABPC1P7, METTL16, ADRA1B, CTD-2301A4.1, AK3,
AQP12B, RPL7P18, KCNMB2, MICU3, RAB8B, THAP9, CEP76, GAPVD1, CEP44, LIG4, RP11-453E17.4, RP11-98D18.7, ANXA2R, PHOSPHO2, RP11-379K17.5, KCNMB3, SETD7, MCUR1, HMGN1P7, ZNF792, COX18, RP4-633H17.2, SPATA24, QRSL1, RP11-270B14.1,
ZNF569, UBTFL8, EPB41L5, EIF4E, AC069213.4, CTB-2L9.1, G2E3, IL17B, AQP12A, GTPBP10, ATP6V1E2, SYNCRIP, Z95704.3, AC069257.6, CRIPT, RP11-122G18.9, AC016561.1, RP3-336K20__B.2, SELENOI, AC005041.11, KRT18P63, UMPS, AC096649.1, RFESD, MTRF1L
